Phenotype: Abnormal skin morphology
Species: Homo sapiens
Database: Human Phenotype Ontology gene annotations
Description: Any morphological abnormality of the skin.
Identifier: HP:0011121
Synonyms: Abnormal skin structure; Abnormality of skin morphology
Parent terms: is a Abnormality of the skin
Child terms with annotated genes: Dry skin (214); Pallor (159); Abnormal skin pigmentation (509); Poikiloderma (25); Thickened skin (431); Abnormal blistering of the skin (125); Abnormal elasticity of skin (252); Dermal translucency (33); Abnormal epidermal morphology (109); Generalized abnormality of skin (1129); Localized skin lesion (933); Regional abnormality of skin (574); Abnormal cutaneous elastic fiber morphology (11); Abnormal fetal skin morphology (21); Stiff skin (18); Ochronosis (1); Abnormal cutaneous collagen fibril morphology (4); Abnormal dermoepidermal junction morphology (11); Maceration (1); Keratosis pilaris (37); Cutaneous wound (2); Tonofilament clumping (2); Abnormal dermis morphology (3); Lichenification (13)
Further genes annotated only to more specific terms: 2037

Genes with this phenotype in their diseases (32):
- BTNL2 (butyrophilin like 2): Sarcoidosis (ORPHA:797, frequent)
- STXBP2 (syntaxin binding protein 2): Familial hemophagocytic lymphohistiocytosis (ORPHA:540, frequent)
- CDKL5 (cyclin dependent kinase like 5): Infantile epileptic spasms syndrome (ORPHA:697160, frequent)
- PLCB1 (phospholipase C beta 1): Infantile epileptic spasms syndrome (ORPHA:697160, frequent)
- SIK1 (salt inducible kinase 1): Infantile epileptic spasms syndrome (ORPHA:697160, frequent)
- HMBS (hydroxymethylbilane synthase): Acute intermittent porphyria (ORPHA:79276)
- SRSF2 (serine and arginine rich splicing factor 2): Aggressive systemic mastocytosis (ORPHA:98850, occasional)
- TET2 (tet methylcytosine dioxygenase 2): Aggressive systemic mastocytosis (ORPHA:98850, occasional)
- SKIC2 (SKI2 subunit of superkiller complex): Trichohepatoenteric syndrome (ORPHA:84064, frequent)
- SKIC3 (SKI3 subunit of superkiller complex): Trichohepatoenteric syndrome (ORPHA:84064, frequent)
- GRIN2B (glutamate ionotropic receptor NMDA type subunit 2B): Infantile epileptic spasms syndrome (ORPHA:697160, frequent)
- GUF1 (GTP binding elongation factor GUF1): Infantile epileptic spasms syndrome (ORPHA:697160, frequent)
- HLA-DPB1 (major histocompatibility complex, class II, DP beta 1): Chronic beryllium disease (ORPHA:133, very rare)
- RUNX1 (RUNX family transcription factor 1): Aggressive systemic mastocytosis (ORPHA:98850, occasional)
- CPOX (coproporphyrinogen oxidase): Hereditary coproporphyria (ORPHA:79273, frequent)
- WDR45 (WD repeat domain 45): Infantile epileptic spasms syndrome (ORPHA:697160, frequent)
- STX11 (syntaxin 11): Familial hemophagocytic lymphohistiocytosis (ORPHA:540, frequent)
- ARX (aristaless related homeobox): Infantile epileptic spasms syndrome (ORPHA:697160, frequent)
- PRF1 (perforin 1): Familial hemophagocytic lymphohistiocytosis (ORPHA:540, frequent)
- PHACTR1 (phosphatase and actin regulator 1): Infantile epileptic spasms syndrome (ORPHA:697160, frequent)
- SPTAN1 (spectrin alpha, non-erythrocytic 1): Infantile epileptic spasms syndrome (ORPHA:697160, frequent)
- HLA-DRB1 (major histocompatibility complex, class II, DR beta 1): Sarcoidosis (ORPHA:797, frequent)
- PIGA (phosphatidylinositol glycan anchor biosynthesis class A): Infantile epileptic spasms syndrome (ORPHA:697160, frequent)
- ALG8 (ALG8 alpha-1,3-glucosyltransferase): ALG8-CDG (ORPHA:79325, frequent)
- ALAD (aminolevulinate dehydratase): Porphyria due to ALA dehydratase deficiency (ORPHA:100924)
- NTRK2 (neurotrophic receptor tyrosine kinase 2): Infantile epileptic spasms syndrome (ORPHA:697160, frequent)
- CBL (Cbl proto-oncogene): Aggressive systemic mastocytosis (ORPHA:98850, occasional)
- UNC13D (unc-13 homolog D): Familial hemophagocytic lymphohistiocytosis (ORPHA:540, frequent)
- COL7A1 (collagen type VII alpha 1 chain): Localized dystrophic epidermolysis bullosa, nails only (ORPHA:158676)
- ASXL1 (ASXL transcriptional regulator 1): Aggressive systemic mastocytosis (ORPHA:98850, occasional)
- CNPY3 (canopy FGF signaling regulator 3): Infantile epileptic spasms syndrome (ORPHA:697160, frequent)
- SCN2A (sodium voltage-gated channel alpha subunit 2): Infantile epileptic spasms syndrome (ORPHA:697160, frequent)

Genes in whose patients this phenotype was looked for and not seen (5):
- PLCD1 (phospholipase C delta 1): nonsyndromic congenital nail disorder 3 (OMIM:151600, 0/25)
- PAX9 (paired box 9): tooth agenesis, selective, 3 (OMIM:604625, 0/5)
- KRT71 (keratin 71): hypotrichosis 13 (OMIM:615896, 0/3)
- ADAM17 : hypotrichosis 16 (OMIM:621490, 0/7)
- LEF1 : Ectodermal dysplasia 17 with or without limb malformations (OMIM:621224, 0/1)
